positive regulation of retinal cell programmed cell death
Mus musculus, Gene Ontology annotations

Any process that activates or increases the frequency, rate or extent of programmed cell death that occurs in the retina.

Identifier: GO:0046670
Synonyms: positive regulation of retinal programmed cell death; up regulation of retinal programmed cell death; up-regulation of retinal programmed cell death; upregulation of retinal programmed cell death
Parent terms: is a positive regulation of programmed cell death; is a regulation of retinal cell programmed cell death; is a positive regulation of developmental process
Regulates: positively regulates retinal cell programmed cell death
Aspect: biological process
Evidence codes: ISO sequence orthology

Genes annotated directly (1):
- Casp6 (caspase 6): involved in, ISO
